Organism: Homo sapiens
Source: miEAA, miRTarBase mature

microRNAs (40):
- hsa-miR-6516-5p
- hsa-miR-5696
- hsa-miR-570-3p
- hsa-miR-664a-3p
- hsa-miR-7160-5p
- hsa-miR-367-5p
- hsa-miR-2467-3p
- hsa-miR-6808-5p
- hsa-miR-30a-3p
- hsa-miR-10b-3p
- hsa-miR-3620-3p
- hsa-miR-340-5p
- hsa-miR-940
- hsa-miR-4722-5p
- hsa-miR-4478
- hsa-miR-4768-3p
- hsa-miR-1247-3p
- hsa-miR-579-3p
- hsa-miR-4257
- hsa-miR-3942-3p
- hsa-miR-30e-3p
- hsa-miR-1827
- hsa-miR-6837-3p
- hsa-miR-4652-3p
- hsa-miR-6893-5p
- hsa-miR-5584-3p
- hsa-miR-4670-3p
- hsa-miR-6499-3p
- hsa-miR-302f
- hsa-miR-219b-3p
- hsa-miR-4649-3p
- hsa-miR-664b-3p
- hsa-miR-6125
- hsa-miR-4729
- hsa-miR-1267
- hsa-miR-4743-3p
- hsa-miR-30d-3p
- hsa-miR-3929
- hsa-miR-148a-5p
- hsa-miR-5100

microRNA set: BTD
